MP_INCREASED_INSULIN_SENSITIVITY
Mus musculus, MSigDB 2026.2.Mm, Mammalian Phenotype Ontology

greater ability to clear glucose from the bloodstream when given insulin than normal; can result in hypoglycemia

Exact source: MP:0002891

Members (192):
Abcc9, Abhd11, Abhd6, Adig, Agap2, Agtr2, Ahsg, Akap5, Akt1, Alkal2, Alkbh7, Angptl2, Apmap, Apol6, Arrdc3, Arv1, Atf4, Bbs12, Bcat2, Bmal1, Bub1b, C1qtnf5, Cacna1c, Cacna1d, Cadps2,
Cbl, Ccdc3, Ccdc92, Ccl2, Cebpb, Ces1d, Ces1g, Chrm3, Cideb, Cidec, Cisd2, Clock, Clstn3, Cltrn, Cnot3, Cnr1, Col1a1, Crbn, Crebbp, Crhr2, Crtc2, Crtc3, Cxcl14, Cyb5r4, Degs1,
Dgat1, Dhtkd1, Dok1, E2f1, Elovl6, Epm2a, Eprs1, Esr2, Fabp3, Fabp5, Ffar1, Foxa3, Foxo6, Fstl3, G0s2, Gcg, Gcgr, Ghr, Gm16364, Gnas, Gpr21, Gpr68, Gpr82, Gprc6a, Grb10,
Grb14, Gsk3a, Hif1an, Hint2, Hmga1, Hspa12a, Igf2bp2, Ikbke, Il10, Impact, Inpp5k, Inppl1, Ins2, Insr, Ip6k1, Irx3, Itprid2, Jmjd8, Kcna3, Kcnj11, Kl, Kmt2d, Lclat1, Lcorl, Lepr,
Leprot, Lgals12, Lncenc1, Lnpep, Lrp6, Lrrc8c, Maf1, Mapk13, Mapk8, Mapk8ip1, Mark2, Mark4, Mbd5, Mgll, Mir92b, Mstn, Mtfmt, Ncoa3, Ncor1, Ncor2, Nln, Noct, Nos2, Oma1, Or10p1,
Or12d17, Or4m1, Pask, Pbx1, Pde10a, Phip, Phox2a, Pik3c2b, Pik3r1, Pik3r2, Pip4k2b, Pla2g1b, Plaat1, Plin5, Pnpla2, Ppara, Pparg, Ppargc1a, Ppp1r3c, Ppp1r3g, Prkab1, Prkag2, Prkcd, Prkcq, Ptpn1,
Ptpn11, Rapgef3, Rcan2, Rps6, Rps6kb1, Samd4, Scd1, Sertad2, Sgms1, Sgms2, Sik1, Sirt6, Slc13a5, Slc16a13, Slc17a9, Slc19a2, Smim20, Socs3, Socs7, Sorbs1, Spp1, Sra1, Sstr5, St3gal5, Stra6,
Tars3, Tgm2, Thra, Tlr2, Traj18, Txnip, Ucp3, Usp20, Vcp, Vipr1, Vipr2, Xaf1, Zbed6, Zbtb20, Zbtb22, Zfp217, Zfp251
